microRNA set: GO0016010 dystrophin associated glycoprotein complex
Species: Homo sapiens
Database: miEAA, miRWalk GO mature

microRNAs (28):
- hsa-miR-26b-5p
- hsa-miR-615-5p
- hsa-miR-16-5p
- hsa-miR-34a-5p
- hsa-miR-125b-5p
- hsa-miR-335-5p
- hsa-let-7b-5p
- hsa-miR-18a-3p
- hsa-miR-24-3p
- hsa-miR-124-3p
- hsa-miR-138-5p
- hsa-miR-29a-3p
- hsa-miR-215-5p
- hsa-miR-25-3p
- hsa-miR-155-5p
- hsa-miR-222-3p
- hsa-miR-30b-5p
- hsa-miR-590-3p
- hsa-miR-193b-3p
- hsa-miR-1229-3p
- hsa-miR-21-5p
- hsa-let-7b
- hsa-miR-769-5p
- hsa-miR-10a-5p
- hsa-miR-31-5p
- hsa-miR-423-5p
- hsa-miR-192-5p
- hsa-miR-30a-5p
